Organism: Mus musculus
Source: PTMsigDB
Category: kinase substrate sites curated by PhosphoSitePlus

Substrates and sites (2):
- Flt4 (FMS-like tyrosine kinase 4): Y1265; Y1230; Y1231
- Kdr (kinase insert domain protein receptor): Y1212; Y949; Y1052

Kinase: VEGFR2/Kdr
